# Epithelial cell, Head and neck, Head and neck squamous cell carcinoma

Organism: Homo sapiens
Source: CellMarker 2.0
Tissue: Head and neck
Condition: Head and neck squamous cell carcinoma

Marker genes (3):
- E-cadherin: experiment (PMID 33529999)
- ZO1: experiment (PMID 33529999)
- β-catenin: experiment (PMID 33529999)

Cell Ontology: CL:0000066
Papers: A chemical genetic screen identifies Aurora kinases as a therapeutic target in EGFR T790M negative, gefitinib-resistant head and neck squamous cell carcinoma (HNSCC). EBioMedicine 2021 (PMID 33529999)
